Organism: Homo sapiens
Source: miEAA, miRTarBase mature

microRNAs (2):
- hsa-miR-186-5p
- hsa-miR-615-3p

microRNA set: PDCD5
